Organism: Homo sapiens
Source: Harmonizome dataset GO Biological Process Annotations 2023
Set type: biological process
Association: gene-biological process associations from curated gene annotations
Measurement: association by literature curation

Genes (1):
- PPP1R35 (protein phosphatase 1 regulatory subunit 35)

Gene set: notochord morphogenesis
The process in which the anatomical structures of the notochord are generated and organized. The notochord is a mesoderm-derived structure located ventral of the developing nerve cord. In vertebrates, the notochord serves as a core around which other mesodermal cells form the vertebrae. In the most primitive chordates, which lack vertebrae, the notochord persists as a substitute for a vertebral column. (Gene Ontology, GO_0048570)
Link: http://amigo.geneontology.org/amigo/term/GO_0048570
